positive regulation of lymphotoxin A production
Macaca mulatta, Gene Ontology annotations

Any process that activates or increases the frequency, rate, or extent of lymphotoxin A production.

Identifier: GO:0032761
Synonyms: positive regulation of LTA production; positive regulation of lymphotoxin-alpha production; positive regulation of TNF-beta production; positive regulation of tumor necrosis factor-beta production; up regulation of lymphotoxin A production; up-regulation of lymphotoxin A production
Parent terms: is a regulation of lymphotoxin A production; is a positive regulation of protein metabolic process; is a positive regulation of tumor necrosis factor superfamily cytokine production
Regulates: positively regulates lymphotoxin A production
Aspect: biological process
Evidence codes: IEA electronic annotation

Genes annotated directly (1):
- IL17F (interleukin 17F): involved in, IEA
